Organism: Homo sapiens
Source: Harmonizome dataset DisGeNET Gene-Disease Associations
Set type: disease
Association: gene-disease associations curated from genetic association studies
Measurement: genetic association by data aggregation from genome-wide association and other genetic association studies

Genes (9):
AHSA1 AIMP2 CARD9 CRK GRAP2 MAPK1 MAPK14 POLDIP2 RNF19A

Gene list: Phaeohyphomycosis
A primary systemic mycosis located_in subcutaneous tissues, located_in brain, located_in sinuses, located_in lungs, or located_in peritoneal cavity, has_material_basis_in Exophiala dermatitidis, has_material_basis_in Phialophora, has_material_basis_in Bipolaris hawaiiensis, has_material_basis_in Exserohilum, has_material_basis_in Cladophialophora bantiana, has_material_basis_in Phaeoannellomyces, has_material_basis_in Aureobasidium, has_material_basis_in Cladosporium cladosporoides, has_material_basis_in Alternaria or has_material_basis_in Rhinocladiella mackenziei and results_in_formation_of subcutaneous abscesses arising at the site of minor trauma, and occur in both immunosuppressed and immunocompetent individuals. (Human Disease Ontology, DOID_14049)
Link: https://www.disgenet.org/browser/0/1/0/C0276721
